heroin dependence
Homo sapiens, Harmonizome dataset GWASdb SNP-Disease Associations

An opiate dependence that involves the continued use of heroin despite problems related to use of the substance. (Human Disease Ontology, DOID_9976)

Link: http://jjwanglab.org/gwasdb/gwasdb2/gwasdb2/go_trait/DOID:9976
Set type: disease
Association: gene-disease associations by manual GWAS curation
Measurement: genetic association by data aggregation from genome-wide association and other genetic association studies

Genes (10):
- GRM8 (glutamate metabotropic receptor 8)
- RIMS2 (regulating synaptic membrane exocytosis 2)
- NCAM1 (neural cell adhesion molecule 1)
- GABRB2 (gamma-aminobutyric acid type A receptor subunit beta2)
- GABBR2 (gamma-aminobutyric acid type B receptor subunit 2)
- SYT2 (synaptotagmin 2)
- NTRK2 (neurotrophic receptor tyrosine kinase 2)
- GABRG3 (gamma-aminobutyric acid type A receptor subunit gamma3)
- KCND2 (potassium voltage-gated channel subfamily D member 2)
- GRIK4 (glutamate ionotropic receptor kainate type subunit 4)
